# MP_ABNORMAL_CYTOKINE_SECRETION

Organism: Mus musculus
Source: MSigDB 2026.2.Mm, Mammalian Phenotype Ontology

anomaly in the production or cellular release of any of the non-antibody proteins made by inflammatory leukocytes and some non-leukocytic cells that affect the behavior of other cells

Members (679):
1700016L21Rik, 5730403I07Rik, Abcg1, Abhd16a, Abraxas2, Ackr4, Acp1, Acss2, Adam17, Adamts14, Adamts2, Adora2a, Adora2b, Adora3, Adrb2, Ahnak, Ahr, Aim2, Aire, Alox8, Anxa5, Apba3, Apc, Apoe, Arhgap17,
Arhgef2, Arhgef5, Arhgef6, Arl4d, Arrb2, Asah1, Ash1l, Atf2, Atf3, Atg16l1, Atg9a, Atm, AW112010, Azi2, B2m, B3gnt2, B3gnt6, Bag4, Batf, Bcl10, Bcl2l1, Bcl3, Bhlhe40, Bhlhe41, Birc2,
Birc3, Blk, Bpi, Bpifa1, Brcc3, Btla, C1qtnf4, C3ar1, C9, Cabin1, Cacnb3, Cacnb4, Cadm1, Card11, Card9, Carmil2, Casp12, Casp4, Cav1, Cblb, Cc2d1a, Ccar2, Ccdc50, Ccdc88b, Ccl2,
Ccl5, Ccr1, Ccr2, Ccr4, Ccr5, Ccr6, Ccrl2, Cd14, Cd160, Cd19, Cd1d1, Cd200r1, Cd209b, Cd247, Cd274, Cd276, Cd28, Cd300a, Cd300lf, Cd36, Cd44, Cd6, Cd69, Cd7, Cd74,
Cd84, Cd86, Cebpb, Cgas, Chi3l1, Chia1, Ciita, Cimap2, Cish, Clec12a, Clec4b1, Clec4d, Clec4e, Clec4f, Clec4n, Clec7a, Clic4, Clnk, Cmah, Cnpy3, Col10a1, Comt, Coro1a, Cpsf6, Cr2,
Crh, Crlf2, Crtam, Ctla4, Ctse, Ctss, Cul5, Cxcl10, Cxcl16, Cxcl5, Cxcl9, Cxcr2, Dbnl, Ddx19b, Ddx46, Def6, Dennd1b, Dgka, Dgkz, Dhx58, Dmd, Dpp3, Drd2, Dtx1, Dusp1,
Dusp10, Dusp14, Dusp2, Dusp22, Dusp4, E2f1, Ebf1, Ebi3, Efs, Eif2ak2, Eif2ak4, Elane, Enpp3, Ephb6, Erap1, Exph5, F3, Fads1, Fam76b, Fas, Fastk, Fbn1, Fbxo11, Fcer1g, Fcer2a,
Fcmr, Ffar2, Fgr, Fibcd1, Flg, Flt3, Fos, Foxn1, Foxp3, Fpr2, Fyb1, Fyn, G6pc2, Gadd45b, Gadd45g, Gbp5, Gfi1, Gimap5, Gm36723, Gnai2, Gnptab, Gpr108, Gpr15, Gpr34, Gpr65,
Gpr84, Grem2, Grn, Gsdmd, Gstcd, Gstt2, Gt(ROSA)26Sor, H2-Ab1, H2-DMa, H2-M3, Havcr1, Havcr2, Hcfc2, Hck, Hcst, Hdac11, Hdac6, Hif1a, Hivep3, Hoxa11os, Hpgds, Hrh1, Hsf1, Hsh2d, Hsp90aa1,
Hspa1b, Hspb1, Icos, Icosl, Ido1, Ido2, Ier3, Ifi204, Ifi207, Ifi44, Ifih1, Ifit2, Ifnar1, Ifnar2, Ifnb1, Ifng, Ifngr1, Igha, Ighm, Ikbkb, Ikbkg, Il10, Il10rb, Il12b, Il12rb1,
Il12rb2, Il13, Il13ra2, Il15, Il15ra, Il17a, Il17b, Il17c, Il17f, Il17ra, Il17rb, Il17rc, Il18, Il18bp, Il18r1, Il18rap, Il19, Il1a, Il1b, Il1r1, Il1rap, Il1rl1, Il1rl2, Il1rn, Il20rb,
Il21r, Il22, Il23a, Il23r, Il25, Il27, Il27ra, Il2rg, Il33, Il34, Il36g, Il4, Il4ra, Il5, Il6, Il6st, Il9, Ing4, Inpp5d, Irak1, Irak2, Irak3, Irak4, Irf1, Irf5,
Irf7, Irf8, Irf9, Itgax, Itgb2, Itk, Jak3, Khsrp, Klhdc10, Klhl22, Klra17, Klra8, Klrc1, Klrk1, Krt1, Lacc1, Laptm5, Lat, Lat2, Lbp, Lcp1, Lcp2, Lect2, Lep, Lepr,
Lgals1, Lgals3, Lgals3bp, Lgmn, Lif, Lig4, Litaf, Lpar2, Lrrc8e, Lta, Ltb4r1, Ltbr, Ly9, Ly96, Lyg1, Maf, Malt1, Map3k2, Map3k4, Map3k8, Map4k1, Map4k3, Mapk14, Mapk3, Mapk8,
Mapkapk2, Marchf1, Marchf2, Marchf7, Marco, Mark2, Mavs, Mbp, Mbtps1, Mcoln2, Mefv, Mertk, Mex3c, Mgat5, Mgl2, Mif, Mir125a, Mir146, Mir155, Mir21a, Mir378b, Mir425, Mmp28, Mmp7, Mmp9,
Mog, Mospd2, Mpz, Ms4a2, Ms4a4a, Ms4a7, Msr1, Mst1r, Mtdh, Muc2, Muc5b, Mus81, Myd88, Myo1g, N4bp1, Naip5, Nampt, Nckap1l, Ncoa3, Ndfip1, Ndrg2, Nedd4, Nek7, Nfatc1, Nfatc2,
Nfatc2ip, Nfil3, Nfkb1, Nfkb2, Nfkbib, Nfkbid, Nfkbiz, Nlrc3, Nlrc4, Nlrc5, Nlrp10, Nlrp1a, Nlrp1b, Nlrp3, Nlrp6, Nlrx1, Nme2, Nod1, Nod2, Nos2, Notch2, Nox1, Nox4, Npy1r, Nrip1,
Nucb2, Orai1, Otud3, P2rx7, Pacsin1, Parp9, Pbk, Pcsk1, Pdcd1, Pdcd1lg2, Pdcd4, Pde4b, Pdlim2, Pecam1, Peli1, Peli2, Pgam5, Pglyrp1, Pglyrp2, Pglyrp3, Pglyrp4, Pgr, Pi4ka, Pigr, Pik3cg,
Pilrb1, Pim2, Pink1, Pip4k2c, Pla2g2d, Pla2g4a, Plcd1, Plcg2, Pld3, Pomc, Pou2af1, Pparg, Ppargc1a, Ppia, Ppp3ca, Ppp3cb, Prap1, Prdm11, Prdx5, Prf1, Prkcd, Prkce, Prkcq, Prkd2, Psmb10,
Pstpip2, Ptgdr, Ptgdr2, Ptger1, Ptger4, Ptgs2, Ptgs2os, Ptpn13, Ptpn2, Ptpn22, Ptprc, Pycard, Pzp, Rabgef1, Rad50, Rag2, Ramp1, Rap1a, Rasal3, Rasgrf2, Rbpj, Rc3h2, Rcan1, Rel, Retnla,
Retnlb, Rftn1, Rgcc, Rgs16, Rhbdd1, Rhbdd3, Rhbdf2, Ripk2, Rnf115, Rnf122, Rnf128, Rnf19b, Rnf20, Rnf39, Rnf43, Rora, Rsad2, Runx1, Samsn1, Sart1, Sash3, Sbsn, Sctr, Sdc1, Selenok,
Selp, Selplg, Sema4a, Serpinb1a, Sesn1, Sgms1, Sh2d1a, Sh2d1b1, Sh2d1b2, Sh2d2a, Sh2d3c, Sh3bp2, Sh3yl1, Sigirr, Siglec1, Sirt7, Sit1, Skap1, Slamf1, Slamf6, Slc15a4, Slc29a2, Slc33a1, Slc37a2, Slc37a4,
Slc5a2, Slfn8, Slpi, Smad3, Smcr8, Smpdl3b, Snx8, Socs1, Socs2, Socs3, Socs4, Sod1, Sod3, Spink7, Spp1, Spred1, Sqstm1, Sstr4, Stat1, Stat4, Stat6, Stim1, Sting1, Stk17b, Stk38,
Stk4, Stx11, Sucnr1, Syk, Tank, Tarm1, Tax1bp1, Tbk1, Tbx21, Ten1, Tespa1, Tfpi2, Tgfb1, Thbs1, Ticam1, Ticam2, Tigit, Timd2, Timd4, Timp3, Tirap, Tlr1, Tlr2, Tlr3, Tlr4,
Tlr5, Tlr6, Tlr7, Tlr8, Tlr9, Tmem106a, Tmem219, Tmprss2, Tnf, Tnfaip3, Tnfaip8, Tnfaip8l2, Tnfrsf10b, Tnfrsf12a, Tnfrsf13c, Tnfrsf14, Tnfrsf18, Tnfrsf1a, Tnfrsf1b, Tnfrsf21, Tnfrsf9, Tnfsf10, Tnfsf11, Tnfsf12, Tnfsf13,
Tnfsf14, Tnfsf4, Tnip1, Tollip, Tradd, Traf3ip2, Traf6, Trafd1, Traj18, Treml1, Trex1, Trib1, Tril, Trim13, Trim14, Trim27, Trim29, Trim65, Trim8, Trpm2, Trpv1, Tsc22d3, Tslp, Tusc2, Txk,
Tyk2, Tyrobp, Uaca, Ube2s, Unc13d, Unc93b1, Usp13, Usp18, Usp20, Usp25, Usp49, Vav1, Vdr, Vipr2, Vsig4, Vsir, Vstm5, Vtcn1, Was, Wdr41, Xcr1, Yod1, Zap70, Zbtb32, Zbtb7b,
Zc3h12a, Zc3h12d, Zfp683, Znfx1

Exact source: MP:0003009
